# T cell, Bladder

Organism: Homo sapiens
Source: CellMarker 2.0
Tissue: Bladder
Condition: normal

Marker genes (2):
- CD3D (CD3 delta subunit of T-cell receptor complex): experiment (PMID 31462402)
- CD3E (CD3 epsilon subunit of T-cell receptor complex): experiment (PMID 31462402)

Cell Ontology: CL:0000084
Papers: Single-Cell Transcriptomic Map of the Human and Mouse Bladders. Journal of the American Society of Nephrology : JASN 2019 (PMID 31462402)
